Organism: Drosophila melanogaster
Source: Gene Ontology annotations
Aspect: biological process
Evidence codes: IBA biological aspect of ancestor; IDA direct assay; IEA electronic annotation; IGI genetic interaction; IMP mutant phenotype

Genes annotated directly (28):
- na (narrow abdomen): involved in, IMP PMID:16364900
- dco (discs overgrown): involved in, IMP PMID:17893330; IMP PMID:18957703; IMP PMID:19139270; IMP PMID:24820422; 1 more
- 5-HT1B (5-hydroxytryptamine (serotonin) receptor 1B): involved in, IEA
- lark (lark): involved in, IGI with dco PMID:25211129; IMP PMID:25211129
- mir-276a (mir-276a stem loop): involved in, IMP PMID:27162360
- prod (proliferation disrupter): involved in, IMP PMID:17578908
- Srrm1 (Serine-arginine repetitive matrix 1): involved in, IMP PMID:28801530
- sgg (shaggy): involved in, IMP PMID:17360579
- SecCl (Secretory chloride channel): involved in, IGI with Grd, alka PMID:28380364; IMP PMID:28380364
- Grd (Glycine receptor): involved in, IGI with alka, SecCl PMID:28380364; IMP PMID:28380364
- Iswi (Imitation SWI): involved in, IMP PMID:17578908
- Rnb (R and B): involved in, IGI with Hr51 PMID:28592698; IMP PMID:28592698
- GlyT (Glycine transporter): involved in, IMP PMID:28380364
- E23 (Early gene at 23): involved in, IMP PMID:17578908; IDA PMID:22077638
- 5-HT1A (5-hydroxytryptamine (serotonin) receptor 1A): involved in, IEA
- cry (cryptochrome): involved in, IMP PMID:10233998; IDA PMID:16510731; IMP PMID:17298948; IDA PMID:21135155; 2 more
- Adar (Adenosine deaminase acting on RNA): involved in, IDA PMID:21078670
- Nf1 (Neurofibromin 1): involved in, IGI with Pdfr PMID:29590612; IMP PMID:29590612
- cwo (clockwork orange): involved in, IMP PMID:17555964; IMP PMID:17578907; IMP PMID:17578908; IBA
- Pdfr (Pigment-dispersing factor receptor): involved in, IGI with Nf1 PMID:29590612; IMP PMID:29590612
- Hr51 (Hormone receptor 51): involved in, IMP PMID:28592698
- alka (alkaliphile): involved in, IGI with Grd, SecCl PMID:28380364; IMP PMID:28380364
- CG5273 (uncharacterized protein): involved in, IMP PMID:17578908
- mir-let7 (let-7): involved in, IMP PMID:25417916
- SIFa (SIFamide): involved in, IMP PMID:29590612
- mir-ban (bantam): involved in, IMP PMID:19696147
- per (period): involved in, IMP PMID:17452449; IMP PMID:19139270; IMP PMID:19402744
- Shmt (Serine hydroxymethyl transferase): involved in, IMP PMID:28380364

Further genes annotated to more specific terms (81):
Acer, bgm, BTBD9, Bx, CG13088, CG5808, CG7148, Cipc, Clk, CrebB, ctrip, cue, Cul3, cyc, Dh31, dod, Dop1R2, dyw, EcR, Ets96B, eys, Fas2, Fbxl4, Gabat, gl,
hid, Hk, hll, homer, Hsp83, Ih, inc, InR, Ir25a, jet, lncRNA:yar, Mbs, mir-210, mir-263b, mir-276b, mir-279, mir-375, mir-92a, mir-996, mld, Nca, nocte, norpA, Oamb, park,
Pdf, phr6-4, Pink1, Pka-C1, Plc21C, Pura, qvr, Rac1, Rdl, Rh5, Rh6, Rh7, rho, rho-5, Rho1, robo1, S, sand, Sh, Shab, so, spag, speck, TfAP-2, tilB,
tim, timeout, Trhn, TrpA1, trsn, wake

GO term: regulation of circadian rhythm
Any process that modulates the frequency, rate or extent of a circadian rhythm. A circadian rhythm is a biological process in an organism that recurs with a regularity of approximately 24 hours.
Identifier: GO:0042752
Parent terms: is a regulation of biological process
Regulates: regulates circadian rhythm
Child terms with annotated genes: entrainment of circadian clock (23); temperature compensation of the circadian clock (5); regulation of circadian sleep/wake cycle (50); positive regulation of circadian rhythm (28); negative regulation of circadian rhythm (8); regulation of locomotor rhythm (17)
